# glutathione synthetase deficiency with 5-oxoprolinuria

Organism: Drosophila melanogaster
Source: Alliance of Genome Resources disease annotations
Evidence codes: IEA electronic annotation

A glutathione synthetase deficiency that is characterized by massive urinary excretion of 5-oxoproline, metabolic acidosis, hemolytic anemia, and central nervous system damage and that has material basis in homozygous or compound heterozygous mutation in the gene encoding glutathione synthetase (GSS) on chromosome 20q11. The metabolic defect results in decreased levels of cellular glutathione, which overstimulates the synthesis of gamma-glutamylcysteine and its subsequent conversion to 5-oxoproline.

Associated genes (2):
- Gss1 (Glutathione synthetase 1): implicated via orthology, IEA based on GSS (Hsa)
- Gss2 (Glutathione synthetase 2): implicated via orthology, IEA based on GSS (Hsa)

Identifier: DOID:0081034
Synonyms: 5-oxoprolinemia; 5-oxoprolinuria; 5-oxoprolinuria due to glutathione synthetase deficiency; GSSD
Parent terms: is a autosomal recessive disease; is a glutathione synthetase deficiency
